CLTB
Homo sapiens, Harmonizome dataset Pathway Commons Protein-Protein Interactions

clathrin, light chain B. Clathrin is a large, soluble protein composed of heavy and light chains. It functions as the main structural component of the lattice-type cytoplasmic face of coated pits and vesicles which entrap specific macromolecules during receptor-mediated endocytosis. This gene encodes one of two clathrin light chain proteins which are believed to function as regulatory elements. Alternative splicing results in multiple transcript variants. [provided by RefSeq, Jul 2008] (NCBI Entrez Gene Database, 1212)

Link: http://www.ncbi.nlm.nih.gov/gene/1212
Set type: interacting protein
Association: protein-protein associations from low-throughput or high-throughput protein-protein interaction data
Measurement: association by data aggregation

Genes (601):
AARS1, ABCF1, ACACA, ACLY, ACOT13, ACTB, ACTBL2, ACTC1, ACTG2, ACTN4, ACTR3, AFDN, AHNAK, AIMP2, AKR1C1, ALDH1B1, ALDOA, ALYREF, AMPH, ANP32B, ANXA1, ANXA2, AP2A1, AP2A2, AP2B1,
AP2M1, AP3B2, AP3D1, APOBEC3C, ARF6, ARFGAP1, ARHGAP17, ARHGAP21, ARHGEF1, ARHGEF11, ARHGEF12, ARHGEF6, ARL2, ARPC3, ARPC4, ARPC5L, ARR3, ARRB1, ARRB2, ASAP1, ATP5F1A, ATP5F1B, ATP5F1C, ATP6V1B2, BAG2,
BAG6, BCLAF1, BMP2K, BOLA2, BROX, BSN, BZW2, C1QBP, CACYBP, CALM1, CAMK2D, CAND1, CAP1, CAPN1, CAPZA1, CAPZA2, CAPZB, CBX3, CCT2, CCT4, CCT5, CCT6A, CDK13, CDK3, CDK4,
CDK7, CELF2, CENPF, CFL1, CHUK, CKAP5, CLIC1, CLIC2, CLIC5, CLNS1A, CLTA, CLTC, CNN2, CNOT1, COMT, COPB1, COPE, COPRS, CORO1B, CORO1C, CPNE1, CPSF6, CPSF7, CSN2, CSNK1A1L,
CSNK2A1, CSNK2A2, CSNK2B, CTNNA1, CTNND1, CTPS1, CTTN, CUL5, DAB2, DBN1, DCD, DDX1, DDX18, DDX3X, DDX47, DDX5, DDX6, DGKE, DGKZ, DHX15, DHX30, DIAPH1, DIMT1, DKC1, DLD,
DNAJB1, DYNC1H1, ECPAS, EEF1A1, EEF1A2, EEF1B2, EEF2, EFTUD2, EIF2AK4, EIF2S3, EIF3B, EIF3F, EIF3K, EIF4A1, EIF4B, EIF4H, EIF5, EIF5B, ELAVL1, EMG1, ENO1, EPB41, EPB41L3, EPN1, EPS15,
ERH, ERLIN2, ESYT1, ESYT2, FARSB, FASN, FAU, FBL, FDFT1, FEN1, FERMT3, FLNA, FLNB, FLOT1, FLOT2, FN1, FSCN1, FUS, FZD2, FZD5, G3BP2, G6PD, GALE, GAPDH, GAR1,
GART, GDI2, GGA3, GLRX3, GLUD1, GMPS, GNAI3, GRK2, GSN, GSTK1, GSTO1, GTPBP4, H1-1, H1-10, H1-2, H1-5, H2AC1, H2AC21, H2AX, H2AZ2, H2BC11, H2BC12L, H2BC17, HADHA, HDAC1,
HDAC2, HIP1, HIP1R, HMGA1, HMGB1, HMGB2, HNRNPA0, HNRNPA1, HNRNPC, HNRNPD, HNRNPDL, HNRNPF, HNRNPH1, HNRNPH2, HNRNPK, HNRNPM, HNRNPR, HNRNPU, HSP90AB1, HSPA1B, HSPA1L, HSPA5, HSPA6, HSPA8, HSPG2,
HTATSF1, IDI1, IGF2BP1, IGF2BP3, IGF2R, ILF3, ILK, IMPDH2, IPO4, IPO5, IQGAP1, ITGA4, ITGA5, ITGAV, ITGB1, KANK2, KARS1, KCNAB1, KDELR1, KIDINS220, KPNA2, KPNB1, KRT1, KRT10, KRT18,
KRT2, KRT31, KRT5, LASP1, LBR, LCP1, LDHA, LDHB, LEO1, LGALS1, LIMA1, LRBA, LRP11, LRRC59, LSM12, MACF1, MAP1B, MAP3K1, MAP3K14, MAP3K7, MAP4, MAPK1, MAPRE1, MCM2, MCM3,
MCM6, MDH2, MDM2, MDN1, MOB1A, MPP1, MRPL13, MRPS23, MRPS28, MRPS34, MRPS6, MRTO4, MSN, MYH10, MYH9, MYL12B, MYL4, MYL6, MYO1C, MYOCD, NAA10, NAA15, NACA, NAP1L1, NAPA,
NAPG, NARS1, NAT10, NCBP1, NDUFA2, NDUFA5, NDUFA9, NDUFS3, NDUFV2, NECAP1, NECAP2, NHP2, NKTR, NOLC1, NONO, NOP10, NOP56, NOP58, NPM1, NSUN2, NUCLEOLIN, NUP155, NUP205, NUP210, OLA1,
P4HB, PA2G4, PABPC1, PABPC3, PABPC4, PAFAH1B2, PAICS, PAK5, PAN2, PCNA, PDAP1, PDCD10, PDCD5, PDE4D, PDHB, PDIA6, PDLIM5, PELP1, PFKFB3, PFKL, PFKP, PGAM5, PGK1, PHB1, PHGDH,
PHKA2, PI4KA, PICALM, PIK3C2A, PIP5K1A, PKM, POLR1A, POLR1B, POLR1C, POLR1F, POLR2C, POLR2E, POTEKP, PPIA, PPID, PPM1A, PPM1B, PPP1CA, PPP1R12A, PPP2CA, PPP2R1A, PQBP1, PRDX3, PRDX6, PRKCB,
PRMT1, PRMT5, PRP4K, PRPF19, PRPF4, PRPS2, PSMA2, PSMA5, PSMA6, PSMB1, PSMB2, PSMB3, PSMB5, PSMC6, PSMD11, PSMD13, PSMG1, PSMG2, PTBP1, PTGES3, PUF60, QARS, QKI, RAB10, RAB11B,
RAB11FIP5, RAB35, RAB5C, RAB7A, RAC1, RAE1, RALY, RANGAP1, RAP1B, RAP2B, RBBP4, RBM10, RBM12, RCC1, RCC2, RNH1, ROR1, ROR2, RPA1, RPA2, RPL10A, RPL11, RPL12, RPL13A, RPL14,
RPL15, RPL18, RPL19, RPL21, RPL22, RPL23A, RPL24, RPL26, RPL27A, RPL28, RPL29, RPL3, RPL30, RPL31, RPL35, RPL35A, RPL36, RPL4, RPL5, RPL6, RPL7, RPL7A, RPL8, RPLP0, RPLP1,
RPLP2, RPN1, RPN2, RPS10, RPS13, RPS15, RPS16, RPS17, RPS19, RPS23, RPS24, RPS25, RPS26, RPS3, RPS3A, RPS4X, RPS6, RPS7, RPS8, RSU1, RTCB, RTRAF, RUVBL2, S100A9, SAG,
SAR1A, SCRIB, SCYL2, SDC3, SDHA, SEC22B, SEC23B, SEC24C, SEC61B, SEPTIN2, SEPTIN9, SERBP1, SET, SF1, SF3A3, SF3B1, SF3B2, SF3B3, SFPQ, SIPA1, SLC25A1, SLC3A2, SMAP2, SMCHD1, SNAP23,
SND1, SNRNP70, SNRPA, SNRPB, SNRPD1, SNRPD2, SNRPD3, SNRPE, SNU13, SPIN1, SPIN3, SPINDOC, SPTAN1, SPTBN1, SRI, SRP14, SRPK2, SRRM2, SRSF1, SRSF3, SRSF9, SSB, SSBP1, ST13, STAT1,
STIP1, STK38, STOM, STON2, STX4, STXBP3, SUB1, SUPT5H, SYNCRIP, TAB1, TARS1, TCOF1, TFAM, TFRC, TGM2, THRAP3, TK1, TKT, TLN1, TMOD3, TMPO, TPM3, TPR, TRAP1, TRIM28,
TRPV4, TTC9C, TTLL12, TUBA1A, TUBA1C, TUBA3C, TUBA4A, TUBA8, TUBB2A, TUBB3, TUBB4A, TUBB4B, TUBB6, U2AF1, UBA52, UBB, UBC, UBE2L3, UBE2M, UBE2N, UBR5, USP15, USP39, VAPA, VASP,
VCL, VCP, VIM, VPS26A, VPS28, VPS35, WDR26, WDR77, WEE1, WNT5A, XPO1, XRCC5, XRCC6, YBX1, YBX3, YES1, YTHDF2, YWHAB, YWHAE, YWHAG, YWHAH, YWHAQ, YWHAZ, ZRANB2, ZW10,
ZYX
